# PMC4503803-mmc1.docx-3-ATF4 ATF4

Organism: Homo sapiens
Source: Enrichr library Rummagene transcription factors
Set type: gene sets mined from supplementary tables of open-access papers
Resource: https://rummagene.com/

Genes (40):
SPI1 HIF1A PARP12 NR3C2 HOXD4 XBP1 NFIL3 RUNX3 NFATC2 IKZF1 RUNX1 PYHIN1 BATF BATF3 BCL6 STAT5A CBFB BCL3 STAT6 JUNB IRF1 TAL1 NFATC3 PRDM4 LYL1
MAF ZNF687 ZFPM2 NFKBIZ NFE2 RREB1 IRF8 ELK3 BACH1 CEBPB MAFB STAT3 FOS STAT4 MNDA

Study: PMC4503803
